NONMMUG021120
Mus musculus, miEAA, NPInter mature

microRNAs (3):
- mmu-miR-330-5p
- mmu-miR-187-3p
- mmu-miR-326-3p
